Organism: Xenopus laevis
Source: Alliance of Genome Resources disease annotations
Evidence codes: IEA electronic annotation

Associated genes (1):
- tpmt.L (thiopurine S-methyltransferase L homeolog): implicated via orthology, IEA based on TPMT (Hsa)

Disease: poor metabolism of thiopurines 1
A poor metabolism of thiopurines that has material basis in homozygous or compound heterozygous mutation in the TPMT gene on chromosome 6p22.
Identifier: DOID:0061004
Synonyms: THPM1; TPMT-RELATED CONDITION
Parent terms: is a poor metabolism of thiopurines
